# GOBP_CARDIAC_PACEMAKER_CELL_DIFFERENTIATION

Organism: Homo sapiens
Source: MSigDB 2026.2.Hs, GO biological process

cardiac pacemaker cell differentiation

Members (8):
- BMPR1A (bone morphogenetic protein receptor type 1A)
- ISL1 (ISL LIM homeobox 1)
- MAML1 (mastermind like transcriptional coactivator 1)
- MESP1 (mesoderm posterior bHLH transcription factor 1)
- SHOX2 (SHOX homeobox 2)
- TBX18 (T-box transcription factor 18)
- TBX3 (T-box transcription factor 3)
- TBX5 (T-box transcription factor 5)

Exact source: GO:0060920
